GO term: regulation of DNA endoreduplication
Species: Aspergillus nidulans FGSC A4
Database: Gene Ontology annotations
Description: Any process that modulates the frequency, rate or extent of DNA endoreduplication.
Identifier: GO:0032875
Synonyms: regulation of DNA endoreplication; regulation of DNA re-duplication
Parent terms: is a regulation of cell cycle process; is a regulation of DNA-templated DNA replication
Regulates: regulates DNA endoreduplication
Aspect: biological process
Evidence codes: IEA electronic annotation

Genes annotated directly (1):
- flbD (protein flbD): involved in, IEA
